Organism: Mus musculus
Source: Alliance of Genome Resources disease annotations
Evidence codes: IEA electronic annotation

Associated genes (1):
- Scn1a (sodium channel, voltage-gated, type I, alpha): implicated via orthology, IEA based on SCN1A (Hsa)

Disease: familial hemiplegic migraine 3
A familial hemiplegic migraine that has material basis in heterozygous mutation in SCN1A on 2q24.3.
Identifier: DOID:0111183
Synonyms: familial hemiplegic migraine, type 3; FHM3; MHP3
Parent terms: is a familial hemiplegic migraine
